GO term: endochitinase activity
Species: Drosophila melanogaster
Database: Gene Ontology annotations
Description: Catalysis of the hydrolysis of nonterminal (1->4)-beta linkages of N-acetyl-D-glucosamine (GlcNAc) polymers of chitin and chitodextrins. Typically, endochitinases cleave randomly within the chitin chain.
Identifier: GO:0008843
Synonyms: 1,4-beta-poly-N-acetylglucosaminidase; chitinase; chitodextrinase; poly-beta-glucosaminidase
Parent terms: is a chitinase activity
Aspect: molecular function
Evidence codes: IEA electronic annotation

Genes annotated directly: enables, IEA (9):
Cht10, Cht11, Cht2, Cht4, Cht5, Cht6, Cht7, Cht8, Cht9
